duodenal benign neoplasm
Homo sapiens, Harmonizome dataset DISEASES Text-mining Gene-Disease Association Evidence Scores

Set type: disease
Association: gene-disease associations from automated text-mining of biomedical literature
Measurement: association by text-mining

Genes (13):
- MUTYH (mutY DNA glycosylase)
- SYP (synaptophysin)
- SST (somatostatin)
- NTS (neurotensin)
- CHGA (chromogranin A)
- KRAS (KRas proto-oncogene, GTPase)
- ENO2 (enolase 2)
- BCL2 (BCL2 apoptosis regulator)
- MLH1 (mutL homolog 1)
- CD5 (CD5 molecule)
- GAST (gastrin)
- PTEN (phosphatase and tensin homolog)
- NRAS (NRAS proto-oncogene, GTPase)
